GO term: structural constituent of proteasome
Species: Macaca mulatta
Database: Gene Ontology annotations
Description: The action of a molecule that contributes to the structural integrity of the proteasome.
Identifier: GO:0140756
Parent terms: is a structural molecule activity
Aspect: molecular function
Evidence codes: IEA electronic annotation

Genes annotated directly: enables, IEA (13):
LOC699631 PSMA1 PSMA2 PSMA3 PSMA4 PSMA5 PSMA6 PSMA7 PSMA8 PSMB1 PSMB2 PSMB3 PSMB4
